Compound: TETRADECANOYLPHORBOL ACETATE
Species: Homo sapiens
Database: DGIdb

Targets (46):
- CAST (calpastatin): NCI
- CD28 (CD28 molecule): NCI
- SLC1A1 (solute carrier family 1 member 1): NCI
- GRIN2C (glutamate ionotropic receptor NMDA type subunit 2C): NCI
- IGFBP1 (insulin like growth factor binding protein 1): NCI
- PLA2G2A (phospholipase A2 group IIA): NCI
- MYC (MYC proto-oncogene, bHLH transcription factor): NCI
- PTK2 (protein tyrosine kinase 2): NCI
- ICAM3 (intercellular adhesion molecule 3): NCI
- NCF2 (neutrophil cytosolic factor 2): NCI
- NFE2L2 (NFE2 like bZIP transcription factor 2): NCI
- ANXA1 (annexin A1): NCI
- FCGR3A (Fc gamma receptor IIIa): NCI
- DEFB4A (defensin beta 4A): NCI
- SFTPA1 (surfactant protein A1): NCI
- SLC16A1 (solute carrier family 16 member 1): NCI
- MYB (MYB proto-oncogene, transcription factor): NCI
- SPP1 (secreted phosphoprotein 1): NCI
- MARCKSL1 (MARCKS like 1): NCI
- E2F1 (E2F transcription factor 1): NCI
- PSEN1 (presenilin 1): NCI
- CTLA4 (cytotoxic T-lymphocyte associated protein 4): NCI
- PTPRZ1 (protein tyrosine phosphatase receptor type Z1): NCI
- VAV1 (vav guanine nucleotide exchange factor 1): NCI
- MIF (macrophage migration inhibitory factor): NCI
- CXCL8 (C-X-C motif chemokine ligand 8): NCI
- NOP2 (NOP2 nucleolar protein): NCI
- DIABLO (diablo IAP-binding mitochondrial protein): NCI
- CD5 (CD5 molecule): NCI
- IL15 (interleukin 15): NCI
- NPPC (natriuretic peptide C): NCI
- MAPK14 (mitogen-activated protein kinase 14): NCI
- BRD2 (bromodomain containing 2): NCI
- PRKAA1 (protein kinase AMP-activated catalytic subunit alpha 1): NCI
- ITGAX (integrin subunit alpha X): NCI
- VAMP2 (vesicle associated membrane protein 2): NCI
- BDNF (brain derived neurotrophic factor): NCI
- FOS (Fos proto-oncogene, AP-1 transcription factor subunit): NCI
- EEF1A1 (eukaryotic translation elongation factor 1 alpha 1): NCI
- TBXAS1 (thromboxane A synthase 1): NCI
- ITGAL (integrin subunit alpha L): NCI
- RET (ret proto-oncogene): NCI
- FCGR3B (Fc gamma receptor IIIb): NCI
- ITGB2 (integrin subunit beta 2): NCI
- VCAM1 (vascular cell adhesion molecule 1): NCI
- BIRC5 (baculoviral IAP repeat containing 5): NCI
